Organism: Bos taurus
Source: Gene Ontology annotations
Aspect: biological process
Evidence codes: IEA electronic annotation

Genes annotated directly (2):
- MSTO1 (misato mitochondrial distribution and morphology regulator 1): involved in, IEA
- YME1L1 (YME1 like 1 ATPase): involved in, IEA

GO term: positive regulation of mitochondrial fusion
Any process that increases the frequency, rate or extent of merging of two or more mitochondria within a cell to form a single compartment.
Identifier: GO:0010636
Parent terms: is a regulation of mitochondrial fusion; is a positive regulation of organelle organization; is a positive regulation of developmental process
Regulates: positively regulates mitochondrial fusion
